# dystonia 37, early-onset with striatal lesions

Organism: Homo sapiens
Source: Rat Genome Database disease ontology annotations
Evidence codes: IAGP association of genotype and phenotype

A dystonia characterized by the onset of progressive dystonia, dysphagia, and choreoathetosis in the first months or years of life that has material basis in homozygous or compound heterozygous mutations in the NUP54 gene on chromosome 4q21.

Genes annotated directly (1):
- NUP54 (nucleoporin 54): IAGP from ClinVar; IAGP from OMIM; IAGP from ClinVar PMID:25741868

Identifier: DOID:0060956
Synonyms: DYT37
Parent terms: is a autosomal recessive disease; is a dystonia
